B-Cell Receptor -> NFATC Signaling
Homo sapiens, Enrichr library Elsevier Pathway Collection

Set type: genes taking part in a curated pathway
Resource: http://www.transgene.ru/disease-pathways/

Genes (18):
- BTK (Bruton tyrosine kinase)
- CD19 (CD19 molecule)
- CD22 (CD22 molecule)
- CD40 (CD40 molecule)
- CD40LG (CD40 ligand)
- CD79A (CD79a molecule)
- CD79B (CD79b molecule)
- ITPR1 (inositol 1,4,5-trisphosphate receptor type 1)
- LILRB3 (leukocyte immunoglobulin like receptor B3)
- LYN (LYN proto-oncogene, Src family tyrosine kinase)
- NFAT5 (nuclear factor of activated T cells 5)
- NFATC1 (nuclear factor of activated T cells 1)
- NFATC2 (nuclear factor of activated T cells 2)
- NFATC3 (nuclear factor of activated T cells 3)
- NFATC4 (nuclear factor of activated T cells 4)
- PLCG2 (phospholipase C gamma 2)
- PTPN6 (protein tyrosine phosphatase non-receptor type 6)
- SYK (spleen associated tyrosine kinase)
